Organism: Rattus norvegicus
Source: Rat Genome Database disease ontology annotations
Evidence codes: IEP expression pattern; ISO sequence orthology

Genes annotated directly (4):
- Ccl2 (C-C motif chemokine ligand 2): IEP PMID:12098510
- Nefh (neurofilament heavy chain): ISO PMID:12742652
- Plp1 (proteolipid protein 1): ISO PMID:12811845
- Serpine1 (serpin family E member 1): ISO PMID:17983428

Disease: Chronic Relapsing Experimental Autoimmune Encephalomyelitis
A chronic relapsing-remitting version of EAE, an experimental animal model for central nervous system demyelinating disease in which demyelination is extensive.
Identifier: DOID:9007752
Synonyms: chronic relapsing EAE; chronic relapsing experimental allergic encephalomyelitis; chronic relapsing-remitting EAE; CR-EAE; CREAE
Parent terms: is a Experimental Autoimmune Encephalomyelitis
